Organism: Caenorhabditis elegans
Source: WormEnrichr library Anatomic Associations WormBase 2018
Set type: genes associated with an anatomical structure

Genes (11):
- cog-1 (Homeobox domain-containing protein)
- gly-2 (Alpha-1,6-mannosylglycoprotein 6-beta-N-acetylglucosaminyltransferase)
- lev-8 (AcetylCholine Receptor)
- lim-6 (LIM/homeobox protein lim-6)
- mua-6 (Intermediate filament protein ifa-2)
- nck-1 (NCK (Non-Catalytic region of tyrosine Kinase) adaptor protein family)
- nhr-40 (Nuclear hormone receptor family member nhr-40)
- nud-1 (Nuclear migration protein nudC)
- pnc-1 (nicotinamidase)
- sek-1 (Dual specificity mitogen-activated protein kinase kinase sek-1)
- smf-1 (NRAMP-like transporter smf-1)

Set: uv2(WBbt:0006792)
